# respiratory growth: decreased (glycerol | lactate)

Organism: Saccharomyces cerevisiae S288C
Source: Saccharomyces Genome Database phenotype annotations

Genes whose perturbation gives this phenotype (11):
- MZM1 (Mzm1p): null, classical genetics, nonfermentable carbon source | Zn limitation (EDTA) PMID:20404342; null, classical genetics, nonfermentable carbon source | elevated temperature (37°C) PMID:20404342
- SDH6 (Sdh6p): null, classical genetics, nonfermentable carbon sources, respiratory defect is partially suppressed by the presence of reductants PMID:24954417
- MSB1 (Msb1p): null, classical genetics, mitochondrial Zn limitation (m-Adh1 construct used to titrat PMID:20404342
- MDH1 (malate dehydrogenase MDH1): null, classical genetics, mitochondrial Zn limitation (m-Adh1 construct used to titrat PMID:20404342
- CIT1 (citrate (Si)-synthase CIT1): null, classical genetics, mitochondrial Zn limitation (m-Adh1 construct used to titrat PMID:20404342
- SDH7 (Sdh7p): null, classical genetics, nonfermentable carbon sources, respiratory defect is partially suppressed by the presence of reductants PMID:24954417
- SPC110 (Spc110p): null, classical genetics, mitochondrial Zn limitation (m-Adh1 construct used to titrat PMID:20404342
- MNE1 (Mne1p): null, classical genetics, nonfermentable carbon source PMID:21257754
- MIS1 (trifunctional formate-tetrahydrofolate ligase/methenyltetrahydrofolate cyclohydrolase/methylenetetrahydrofolate dehydrogenase MIS1): null, classical genetics, mitochondrial Zn limitation (m-Adh1 construct used to titrat PMID:20404342
- COA4 (Coa4p): null, classical genetics, nonfermentable carbon sources, defect also observed in the W303 background; defect is more pronounced at room temperature than at 3 PMID:20624914
- TBS1 (Tbs1p): null, classical genetics, mitochondrial Zn limitation (m-Adh1 construct used to titrat PMID:20404342

Parent terms: is a respiratory growth: decreased
